Organism: Homo sapiens
Source: DSigDB
Evidence: Therapeutic Target Database

Inhibitor (5):
- GABRA2 (gamma-aminobutyric acid type A receptor subunit alpha2)
- GABRA3 (gamma-aminobutyric acid type A receptor subunit alpha3)
- GABRA5 (gamma-aminobutyric acid type A receptor subunit alpha5)
- GABRB2 (gamma-aminobutyric acid type A receptor subunit beta2)
- GABRG2 (gamma-aminobutyric acid type A receptor subunit gamma2)

Compound: CHEMBL283019
